NF2
Homo sapiens, Harmonizome dataset MSigDB Cancer Gene Co-expression Modules

neurofibromin 2 (merlin). This gene encodes a protein that is similar to some members of the ERM (ezrin, radixin, moesin) family of proteins that are thought to link cytoskeletal components with proteins in the cell membrane. This gene product has been shown to interact with cell-surface proteins, proteins involved in cytoskeletal dynamics and proteins involved in regulating ion transport. This gene is expressed at high levels during embryonic development; in adults, significant expression is found in Schwann cells, meningeal cells, lens and nerve. Mutations in this gene are associated with neurofibromatosis type II which is characterized by nervous system and skin tumors and ocular abnormalities. Two predominant isoforms and a number of minor isoforms are produced by alternatively spliced transcripts. [provided by RefSeq, Jul 2008] (NCBI Entrez Gene Database, 4771)

Link: http://www.broadinstitute.org/gsea/msigdb/cards/GCM_NF2
Set type: co-expressed gene
Association: gene-gene associations by co-expression of genes across collections of microarray samples
Measurement: gene expression by microarray or RNA-seq

Genes (300):
AAAS, AAR2, AARS2, ABHD16A, ACAD11, ACTR10, ADPRS, AFDN, AGAP4, ALKBH5, AMMECR1L, ANAPC5, ANKRA2, ANKRD10, ANKRD40, AP2A1, APMAP, APPBP2, ARFGAP1, ASB3, ASB6, ASB7, ASCC1, ASH1L, ATG2B,
ATG4B, ATP2B2, ATXN7L3, B4GALT2, BAHD1, BAZ2A, BCL2L1, BOD1L1, BPNT2, BRD9, C1orf52, C2CD5, CAND1, CENPO, CFAP298, CHAMP1, CHD9, CHTOP, CHUK, CIAPIN1, CIZ1, CLEC16A, CNPPD1, COG5, COMMD9,
COPS6, COQ10A, CRAMP1, CS, CSRNP2, DBNL, DCUN1D3, DDI2, DDX17, DDX47, DENND4A, DENR, DHCR7, DHRS11, DHX37, DHX40, DKFZP586I1420, DYNC1I2, EDNRA, EHBP1, EIF4EBP2, EMC8, EPS15L1, ERAL1, ERG28,
EVI5L, EXOSC6, FAM168B, FAN1, FBXL20, FBXO9, FN3KRP, FNTB, FOXJ3, FOXO3, GATD3, GFM2, GFOD3P, GGT7, GLT8D1, GMEB2, GOLGA7, GORASP1, GPBP1, GSPT1, GTF2A1, H2AZ2, HAAO, HECTD1, HGS,
HNRNPR, IDH3G, IFT52, ING1, INTS5, IPO5, IQCK, IRAG1, ISCA1, JKAMP, KDM3B, KIAA1191, KIAA2013, KLF12, KLHL11, KLHL12, KLHL17, KLHL18, KMT2A, KPNA6, LEMD3, LIG3, LOC652276, LRIG2, LUC7L2,
MAP6, MAPK8IP1, MAPK8IP3, MBD3, MCRIP1, MED17, MEPCE, METTL17, MFN2, MFSD8, MKS1, MMAB, MOB4, MORF4L1, MRI1, MRPL10, MRPL30, MRPS5, MSL1, MTCH2, MTMR4, MTMR7, MTPN, MTRF1L, MYO9A,
NAA30, NAPG, NCLN, NF2, NPFF, NSUN5P1, NUCKS1, NUMA1, NUP133, OCIAD1, OGFOD1, OSBPL2, OTUD6B, PACS2, PATL1, PEX11B, PHAX, PHF10, PIGS, PIP4K2B, PIP4P1, PJA2, POGZ, POLDIP3, POLR2M,
PPIG, PRDM4, PREP, PRKRA, PRPF8, PRRC2B, PRXL2A, PSME3, PSME3IP1, PTCD3, RAB14, RABGEF1, RABIF, RABL2B, RALGPS1, RAN, RANBP6, RAPGEF1, RETREG2, RIMOC1, RIPK1, RIPOR1, RMDN3, RMND5B, RNF216,
RNF41, RPL7L1, RPS6KC1, RTBDN, RTN4, SAFB, SAMD4B, SAP130, SCAMP2, SCG2, SEC22C, SELENOI, SETD1A, SH2B1, SIDT2, SIN3A, SLC35B2, SLC35E2A, SLC38A7, SMG5, SNAPC3, SNRNP200, SNX15, SNX33, SPECC1L,
SPTLC1, STAMBP, STRN4, SUMF2, SUV39H1, TADA2B, TAF9B, TBC1D10B, TBC1D14, TBC1D15, TBC1D22B, TBCK, TEX261, TINF2, TM9SF3, TMEM106B, TMEM120A, TMEM138, TMEM167B, TMEM245, TNPO1, TNPO2, TNS2, TOX4, TRAF7,
TRAPPC14, TRPC4AP, TSEN34, TSNAX, TSPYL4, TTC17, TUBGCP4, TUT1, U2SURP, UBE2K, UBE2N, UBQLN4, UBR7, UPF3A, URGCP, USP19, USP33, VCF2, VCP, VEZT, VMA12, VPS26B, VPS52, VPS53, VRK3,
WBP2, WDR19, WDR33, WDR6, WDR70, WSB1, WSB2, XPO6, YME1L1, ZBED1, ZDHHC4, ZER1, ZFAND5, ZFR, ZNF12, ZNF133, ZNF275, ZNF292, ZNF512, ZNF529, ZNF559, ZNF644, ZNF710, ZNF84, ZXDB
